Organism: Mus musculus
Source: Gene Ontology annotations
Aspect: biological process
Evidence codes: IEA electronic annotation

Genes annotated directly: involved in, IEA (4):
Adk, Dck, Tk2, Dguok

GO term: dAMP biosynthetic process
The chemical reactions and pathways resulting in the formation of dAMP, deoxyadenosine monophosphate (2'-deoxyadenosine 5'-phosphate).
Identifier: GO:0006170
Synonyms: dAMP anabolism; dAMP biosynthesis; dAMP formation; dAMP synthesis
Parent terms: is a purine deoxyribonucleotide biosynthetic process; is a purine deoxyribonucleoside monophosphate biosynthetic process; is a dAMP metabolic process
Child terms with annotated genes: dAMP salvage (1)
